Organism: Saccharomyces cerevisiae
Source: YeastEnrichr library GO Biological Process 2018
Set type: genes annotated to a Gene Ontology biological process

Genes (25):
MLP2 BUB1 TPD3 SPC105 BIR1 PPH21 CHL4 CDC20 MAD1 MPS1 YPI1 MLP1 IBD2 CTF3 ULP2 DSL1 GAC1 MAD2 BUB3 GLC7 MAD3 PPH22 CEP3 SGO1 CTF19

Gene set: mitotic spindle assembly checkpoint (GO:0007094)
